GO0048365 rac gtpase binding
Mus musculus, miEAA, miRWalk GO mature

microRNAs (10):
mmu-miR-124-3p, mmu-miR-301b-3p, mmu-miR-24-3p, mmu-miR-26a-5p, mmu-miR-181a-5p, mmu-miR-223-3p, mmu-miR-19b-3p, mmu-miR-425-5p, mmu-let-7b-5p, mmu-miR-15a-5p
